Organism: Homo sapiens
Source: Harmonizome
Protein domains predicted for gene products based on sequence similarity to known domain signatures

DDTL, MIF (Macrophage migration inhibitory factor)
CDK5RAP1, CDKAL1 (Methylthiotransferase, N-terminal)
ABCA12 (ATP-binding cassette subfamily A member 12)
TRIOBP (TRIO and F-actin-binding protein)
TRPC5 (Transient receptor potential channel, canonical 5)
TRHDE (Thyrotropin-releasing hormone-degrading ectoenzyme)
MBD4, MUTYH, NTHL1, OGG1 (HhH-GPD domain)
CNOT9 (Rcd1)
SMO (Smoothened)
KCNC3, KCNC4 (Potassium channel, voltage dependent, Kv3, inactivation domain)
GAP43 (Neuromodulin, palmitoylation/phosphorylation site)
ZPR1 (Zinc finger, ZPR1-type)
KARS1 (Lysine-tRNA ligase, class II)
TRPM4 (Transient receptor potential cation channel subfamily M member 4)
ALDH1L1, ALDH1L2, MPG, MTFMT (Formyl transferase, C-terminal-like)
NETO2 (Neuropilin and tolloid-like protein 2)
GM2A, LY86, LY96, NPC2 (MD-2-related lipid-recognition domain)
POLD1, REV3L (C4-type zinc-finger of DNA polymerase delta)
KCNQ4 (Potassium channel, voltage dependent, KCNQ4)
VRTN (Trp repressor/replication initiator)
ARID4B (AT-rich interactive domain-containing protein 4B)
PICALM (Phosphatidylinositol-binding clathrin assembly protein)
DDTL, MIF (Macrophage migration inhibitory factor, conserved site)
XPC (DNA repair protein Rad4)
WIPF2 (WAS/WASL-interacting protein family member 2)
ING5 (Inhibitor of growth protein 5)
FBXO10, FBXO11 (Parallel beta-helix repeat-2)
EPOR, GHR, MPL, PRLR (Long hematopoietin receptor, single chain, conserved site)
PPOX (Protoporphyrinogen oxidase)
DNAAF19, RPAP3, SPAG1 (RNA-polymerase II-associated protein 3-like, C-terminal domain)

Collection: InterPro Predicted Protein Domain Annotations
